# poly(3-hydroxybutyrate) depolymerase activity

Organism: Escherichia coli K-12
Source: Gene Ontology annotations
Aspect: molecular function
Evidence codes: ISM sequence model

Catalysis of the reaction: H2O + poly[(R)-3-hydroxybutanoate](n) = poly[(R)-3-hydroxybutanoate](x) + poly[(R)-3-hydroxybutanoate](n-x); x is 1-5.

Genes annotated directly (1):
- yheT (putative hydrolase YheT): enables, ISM PMID:10091664

Identifier: GO:0050526
Parent terms: is a carboxylic ester hydrolase activity
